# marginal zone lymphoma

Organism: Homo sapiens
Source: DISEASES (Jensen lab), experiments channel; confidence from 1 to 5

A B-cell lymphoma arising from the marginal zone of lymphoid tissues that is characterized by the presence of small to medium sized atypical lymphocytes.

Genes annotated directly (3):
- BTNL2 (butyrophilin like 2): confidence 2, TIGA
- HLA-DRA (major histocompatibility complex, class II, DR alpha): confidence 2, TIGA
- TSBP1 (testis expressed basic protein 1): confidence 2, TIGA

Genes annotated directly: confidence 1, TIGA (42):
- TNFRSF6B (TNF receptor superfamily member 6b)
- BATF (basic leucine zipper ATF-like transcription factor)
- RTEL1 (regulator of telomere elongation helicase 1)
- KALRN (kalirin RhoGEF kinase)
- PTRH2 (peptidyl-tRNA hydrolase 2)
- ERG28 (ergosterol biosynthesis 28 homolog)
- ZBTB46 (zinc finger and BTB domain containing 46)
- JDP2 (Jun dimerization protein 2)
- PNMT (phenylethanolamine N-methyltransferase)
- RBM17 (RNA binding motif protein 17)
- GRB7 (growth factor receptor bound protein 7)
- RGS21 (regulator of G protein signaling 21)
- TCAP (titin-cap)
- HLA-B (major histocompatibility complex, class I, B)
- PGAP3 (post-GPI attachment to proteins phospholipase 3)
- TESC (tescalcin)
- HLA-C (major histocompatibility complex, class I, C)
- TPD52L2 (TPD52 like 2)
- PFKFB3 (6-phosphofructo-2-kinase/fructose-2,6-biphosphatase 3)
- MGAT5 (alpha-1,6-mannosylglycoprotein 6-beta-N-acetylglucosaminyltransferase)
- IL15RA (interleukin 15 receptor subunit alpha)
- FBXW8 (F-box and WD repeat domain containing 8)
- RGS13 (regulator of G protein signaling 13)
- EXOC6 (exocyst complex component 6)
- LIME1 (Lck interacting transmembrane adaptor 1)
- ERBB2 (erb-b2 receptor tyrosine kinase 2)
- HHEX (hematopoietically expressed homeobox)
- HRK (harakiri, BCL2 interacting protein)
- IL2RA (interleukin 2 receptor subunit alpha)
- ARFRP1 (ARF related protein 1)
- KIF11 (kinesin family member 11)
- IKZF3 (IKAROS family zinc finger 3)
- RNFT2 (ring finger protein, transmembrane 2)
- ABHD16B (abhydrolase domain containing 16B)
- VMP1 (vacuole membrane protein 1)
- MIEN1 (migration and invasion enhancer 1)
- CLTC (clathrin heavy chain)
- SLC2A4RG (SLC2A4 regulator)
- ZGPAT (zinc finger CCCH-type and G-patch domain containing)
- TTLL5 (tubulin tyrosine ligase like 5)
- FLVCR2 (FLVCR choline and putative heme transporter 2)
- RGS1 (regulator of G protein signaling 1)

Identifier: DOID:0050748
Synonyms: marginal zone B-cell lymphoma
Parent terms: is a B-cell lymphoma
